# CCDC127

Organism: Homo sapiens
Source: miEAA, NPInter mature

microRNAs (34):
hsa-miR-1236-3p hsa-miR-138-1-3p hsa-miR-148a-3p hsa-miR-200b-3p hsa-miR-200c-3p hsa-miR-202-3p hsa-miR-302b-3p hsa-miR-302d-3p hsa-miR-3123 hsa-miR-3144-3p hsa-miR-3161 hsa-miR-3168 hsa-miR-3188 hsa-miR-337-3p hsa-miR-374a-3p hsa-miR-374b-3p hsa-miR-384 hsa-miR-4257 hsa-miR-4277 hsa-miR-429 hsa-miR-491-3p hsa-miR-516a-3p hsa-miR-516b-3p hsa-miR-517c-3p hsa-miR-556-3p
hsa-miR-593-3p hsa-miR-606 hsa-miR-615-3p hsa-miR-617 hsa-miR-623 hsa-miR-649 hsa-miR-655-3p hsa-miR-767-3p hsa-miR-885-3p
